Gene list: PPIG
Species: Homo sapiens
Database: Enrichr library BioPlex 2017
Set type: proteins that physically interact with the named protein or belong to its complex
Resource: http://bioplex.hms.harvard.edu/

Genes (13):
- ZC3H18 (zinc finger CCCH-type containing 18)
- PNN (pinin, desmosome associated protein)
- EPB41L2 (erythrocyte membrane protein band 4.1 like 2)
- JMJD6 (jumonji domain containing 6, arginine demethylase and lysine hydroxylase)
- PIP4K2A (phosphatidylinositol-5-phosphate 4-kinase type 2 alpha)
- SARNP (SAP domain containing ribonucleoprotein)
- TRA2A (transformer 2 alpha homolog)
- LUC7L (LUC7 like)
- CLK3 (CDC like kinase 3)
- SNIP1 (Smad nuclear interacting protein 1)
- MDK (midkine)
- NKAPD1 (NKAP domain containing 1)
- RPL14 (ribosomal protein L14)
